Organism: Homo sapiens
Source: Harmonizome dataset GeneRIF Biological Term Annotations
Set type: biological term
Association: gene-biological term associations from literature-supported statements describing functions of genes
Measurement: association by literature curation

Genes (8):
ACTA2, ANK3, APP, JUN, SEMA3A, SOD1, SOX2, TGFB1

Gene set: neuroma
A nervous system benign neoplasm that is characterized as a nerve tissue tumor. (Human Disease Ontology, DOID_2001)
